# AGGGGUG

Organism: Homo sapiens
Source: miEAA, miRBase Seed family mature

microRNAs (1):
hsa-miR-6782-5p
